# positive regulation of dendrite development

Organism: Homo sapiens
Source: Harmonizome dataset GO Biological Process Annotations 2025
Set type: biological process
Association: gene-biological process associations from curated gene annotations
Measurement: association by literature curation

Any process that activates or increases the frequency, rate or extent of dendrite development. (Gene Ontology, GO_1900006)

Genes (13):
PTN, PACSIN1, SMAD1, LRP8, COBL, ALK, ZDHHC15, BMP7, BMPR1A, VLDLR, DAB2IP, BMP5, KHDC3L

Link: http://amigo.geneontology.org/amigo/term/GO:1900006
